Organism: Homo sapiens
Source: Harmonizome dataset GeneSigDB Published Gene Signatures
Set type: PubMedID
Association: gene-PubMedID associations by PubMedID of publication reporting gene signature
Measurement: association by data aggregation

Genes (37):
- HMGN1 (high mobility group nucleosome binding domain 1)
- GRPEL2 (GrpE like 2, mitochondrial)
- LEF1 (lymphoid enhancer binding factor 1)
- NOS2 (nitric oxide synthase 2)
- LGALS3BP (galectin 3 binding protein)
- MYC (MYC proto-oncogene, bHLH transcription factor)
- HSPA9 (heat shock protein family A (Hsp70) member 9)
- APEX1 (apurinic/apyrimidinic endodeoxyribonuclease 1)
- LIG1 (DNA ligase 1)
- IL7R (interleukin 7 receptor)
- COPZ2 (coat protein complex I subunit zeta 2)
- PLA2G2A (phospholipase A2 group IIA)
- FOXO1 (forkhead box O1)
- MRC1 (mannose receptor C-type 1)
- BMAL1 (basic helix-loop-helix ARNT like 1)
- MGP (matrix Gla protein)
- BCL3 (BCL3 transcription coactivator)
- CCT3 (chaperonin containing TCP1 subunit 3)
- CTSZ (cathepsin Z)
- VPREB3 (V-set pre-B cell surrogate light chain 3)
- MIF (macrophage migration inhibitory factor)
- CXCL12 (C-X-C motif chemokine ligand 12)
- PEBP1 (phosphatidylethanolamine binding protein 1)
- CAMK2D (calcium/calmodulin dependent protein kinase II delta)
- SPP1 (secreted phosphoprotein 1)
- XCL1 (X-C motif chemokine ligand 1)
- IL2RA (interleukin 2 receptor subunit alpha)
- RPL3 (ribosomal protein L3)
- CCND2 (cyclin D2)
- JCHAIN (joining chain of multimeric IgA and IgM)
- COL1A2 (collagen type I alpha 2 chain)
- PRDX1 (peroxiredoxin 1)
- HSP90AB1 (heat shock protein 90 alpha family class B member 1)
- CD38 (CD38 molecule)
- POLA2 (DNA polymerase alpha 2, accessory subunit)
- COL1A1 (collagen type I alpha 1 chain)
- SELENOP (selenoprotein P)

Set: 15947096-TableS1
Study: PMID:15947096
Link: http://genesigdb.org/genesigdb/signaturedetail.jsp?signatureId=15947096-TableS1
